RNA 5'-cap (guanine-N7)-methylation
Drosophila melanogaster, Gene Ontology annotations

The process whereby a guanine in 5-cap is methylated at the N7 position of guanine.

Identifier: GO:0106005
Parent terms: is a RNA (guanine-N7)-methylation; part of 7-methylguanosine RNA capping
Aspect: biological process
Evidence codes: IEA electronic annotation

Genes annotated directly (2):
- CG13807 (uncharacterized protein): involved in, IEA
- Rnmt (RNA guanine-7 methyltransferase): involved in, IEA
